Disease: Charlevoix-Saguenay spastic ataxia
Species: Drosophila melanogaster
Database: Alliance of Genome Resources disease annotations
Description: An autosomal recessive cerebellar ataxia that is characterized by early onset of cerebellar ataxia, pyramidal tract signs and peripheral neuropathy, has material basis in homozygous or compound heterozygous mutation in the gene encoding the sacsin protein on chromosome 13q12.
Identifier: DOID:0050946
Synonyms: ARSACS; autosomal recessive spastic ataxia of Charlevoix-Saguenay; SACS; SACS-RELATED CONDITION; spastic ataxia 6, autosomal recessive; spastic ataxia, Charlevoix-Saguenay type
Parent terms: is a autosomal recessive cerebellar ataxia; is a spastic ataxia
Evidence codes: IEA electronic annotation

Associated genes (1):
- CG41099 (uncharacterized protein): implicated via orthology, IEA based on Ankfy1 (Mmu)
